Gene list: KAP95
Organism: Saccharomyces cerevisiae
Source: YeastEnrichr library PPI Hubs BioGRID 2018
Set type: interaction partners of the named gene

Genes (127):
AAR2, ASM4, ASR1, CBC2, CBF5, CCL1, CDC5, CLN2, CSE4, EAF7, ECM31, ESA1, FBP1, GAL11, GLE1, GSP1, HSP104, HTA1, HTB1, HXK2, IPL1, ISW1, ISW2, KAP123, KAP95,
LEM3, LRS4, MET6, MEX67, MIG2, MLP1, MLP2, MUD1, NAB2, NAM8, NDC1, NIC96, NOP56, NOP58, NOP6, NOP7, NSP1, NUP1, NUP100, NUP116, NUP145, NUP159, NUP2, NUP42, NUP49,
NUP53, NUP57, NUP60, NUP84, OGG1, PIG2, POM33, POM34, POP3, PRT1, PSE1, PUF2, RAD53, REG1, RFA1, RFA3, RLF2, RLM1, RNR4, RPC82, RPF1, RPL15A, RPL15B, RPL16A, RPL16B,
RPL18A, RPL18B, RPL40A, RPL41A, RPL41B, RPL4A, RPL4B, RPS0B, RPS14B, RPS24B, RRP6, RRP8, RSC8, RTT103, RVB1, SAC3, SAM1, SAM2, SEH1, SET1, SET3, SGT1, SIF2, SIR2, SMB1,
SNF6, SNU56, SPB4, SPC29, SPT10, SPT21, SRP1, SSA1, SSB1, SSB2, SSE1, SSL1, STO1, TAN1, THO2, TOM1, UBC, UBP2, ULP1, URA2, URB2, WHI3, YAP1, YHC1, YNG2,
YNK1, ZDS1
